Shigella flexneri 2002017: curated Gene Ontology annotations
Source: UniProt-GOA
Evidence codes: ISS sequence or structural similarity

protein K27-linked ubiquitination (biological process, GO:0044314)
- ipaH9.8 (E3 ubiquitin-protein ligase ipaH9.8): involved in, ISS

protein K48-linked ubiquitination (biological process, GO:0070936)
- ipaH9.8: involved in, ISS

protein autophosphorylation (biological process, GO:0046777)
- ospG (Protein kinase OspG): involved in, ISS

symbiont-mediated suppression of host innate immune response (biological process, GO:0052170)
- ipaH9.8: involved in, ISS

extracellular region (cellular component, GO:0005576)
- ospG: located in, ISS
- ipaH9.8: located in, ISS

host cell cytoplasm (cellular component, GO:0030430)
- ipaH9.8: located in, ISS

host cell cytosol (cellular component, GO:0044164)
- ipaH9.8: located in, ISS

host cell nucleus (cellular component, GO:0042025)
- ipaH9.8: located in, ISS

kinase activity (molecular function, GO:0016301)
- ospG: enables, ISS

ubiquitin protein ligase activity (molecular function, GO:0061630)
- ipaH9.8: enables, ISS

ubiquitin-protein transferase activity (molecular function, GO:0004842)
- ipaH9.8: enables, ISS
